Gene set: BT20 BREAST TenPx24
Species: Homo sapiens
Database: Enrichr library CCLE Proteomics 2020
Set type: proteins with high abundance in a cell line or tissue by mass spectrometry
Resource: https://portals.broadinstitute.org/ccle

Genes (570):
AAGAB, AAK1, ABAT, ABCD3, ACOX1, ACSF2, ACTN1, ACTN4, ACTR1B, ADI1, AHCY, AHCYL1, AHCYL2, AIF1L, AIFM1, AIMP2, AKAP10, AKR1B1, AKR1B10, AKR1B15, AKR1C1, AKR1C2, ALDH16A1, ALDH1L1, ALPP,
AMPD2, ANG, ANKFY1, ANKRD13A, ANKRD13D, ANKRD2, ANKRD24, ANXA2, ANXA9, AP1B1, AP1G1, AP1S1, AP2A2, AP2B1, AP2M1, AP2S1, AP3S2, AP4S1, ARF5, ARFIP1, ARHGAP10, ARHGAP5, ARHGEF12, ARHGEF37, ARID5A,
ARIH1, ARL1, ARL6IP5, ASCC1, ASCC3, ASS1, ATG16L1, ATP1A1, ATP1A4, ATP9A, B3GNT3, B4GALT1, B4GALT4, BAG5, BHMT, BICD2, BNIP1, BPGM, BPIFB2, BSPRY, BTBD1, BTRC, C11orf52, C16orf96, C1GALT1,
C1GALT1C1, C2CD2, C2orf69, C6orf47, CACNA1F, CAPN1, CARD9, CASP10, CASP3, CBR3, CBS, CC2D1A, CD46, CD58, CDH5, CDYL2, CEPT1, CFAP410, CFAP45, CHCHD2, CHML, CHMP3, CLCC1, CLCN3, CLPTM1,
CLPTM1L, CNNM2, CNNM4, CNOT10, CNOT11, COP1, COPS3, COPS4, COPS5, COPS6, COTL1, CSDE1, CSE1L, CT45A1, CTNNA1, CUBN, CUL2, CYB561, CYB5R1, CYFIP1, CYFIP2, CYP11A1, DARS1, DCAF11, DCAF4,
DCUN1D1, DDX1, DDX19A, DDX19B, DDX25, DDX6, DEPDC1, DERA, DHODH, DHRS2, DHRS3, DHTKD1, DHX38, DMRTA2, DNAH5, DNAJB2, DNAJC21, DNAJC5, DNPEP, DRG1, DSTN, DTNB, DUS2, DYNC1LI2, DYNC2H1,
ECE1, EDC4, EEF1A2, EEFSEC, EFCAB7, EGFR, EID1, EIF2S1, EIF2S3, EIF4A2, EIF4A3, EIF4G2, ELF3, ELMO3, EMC1, EMC2, EMC3, EMC4, EMC6, EMD, ENDOG, ENKD1, ENOX2, EOGT, EPB41L1,
EPHX1, EPPK1, ERMP1, ESRP2, ESYT2, F11R, F8A1, FAAH, FAM174B, FAM222B, FAM3A, FASTKD3, FBRSL1, FBXL18, FBXO7, FCHO2, FGD3, FGD4, FGD5, FGL2, FHIP2B, FHL2, FHOD1, FKBP15, FLNA,
FREM2, G6PD, GABARAPL2, GALNT3, GALNT6, GATB, GBP3, GCSH, GDE1, GFUS, GGT6, GID8, GIPC1, GLG1, GLS, GNAI3, GNAQ, GOLM2, GOLPH3, GOT2, GPR107, GPSM2, GRAMD2B, GRB7, GRHL1,
GSS, HACD3, HACL1, HDAC10, HECW1, HERC4, HIC2, HIP1R, HOOK2, HPRT1, HS2ST1, HSD17B1, HSDL2, HSPB2, HTATIP2, HTATSF1, HTT, ICMT, IDH1, IDH2, IFIH1, IFT46, IGF1R, IGFBP5, IGHG3,
IGSF3, IL13RA1, IP6K2, IQGAP1, IRF3, IRX2, IRX3, IST1, ITCH, ITFG1, ITGAV, ITGB6, JOSD1, KARS1, KATNIP, KCNK1, KIAA0040, KIAA1217, KIF1C, KLHDC3, KPNA1, KRT72, L2HGDH, LANCL2, LCLAT1,
LCN2, LIMCH1, LONP2, LPCAT1, LPCAT3, LRBA, LRRC15, LSM14B, LY6K, MAEA, MAGEA3, MAIP1, MAN1A2, MAN1B1, MANEAL, MAP2K1, MAP2K2, MAP3K20, MAP3K7, MAP9, MAPK7, MARCHF6, MBNL3, MBOAT7, ME1,
MEAK7, MEIS2, MEMO1, MFSD6, MGST1, MID1, MINK1, MKLN1, MMGT1, MOB4, MON1B, MOV10, MPL, MT1E, MTMR10, MTSS2, MTX1, MUC1, MVD, MYCL, MYO1B, NACC1, NADK2, NAE1, NAPA,
NAV2, NCKAP1, NDUFAF6, NEBL, NECTIN4, NELFCD, NHLRC3, NIF3L1, NIPSNAP2, NOL3, NT5DC1, NTN4, NUDT7, NUP155, NUP88, OAF, ODR4, OIP5, OLA1, OLFM1, OSBPL2, OSBPL9, PAFAH1B1, PALM3, PCIF1,
PCSK1, PDCD10, PDSS2, PDXDC1, PEX1, PEX6, PGAM2, PGRMC1, PHACTR3, PHLDA3, PIEZO1, PIGK, PIGS, PIGU, PIM1, PIP4K2C, PLCZ1, PLPP3, PLS1, PLS3, POR, PPP1CB, PPP1R13L, PPP1R37, PPP1R3D,
PPP2R3C, PPP2R5C, PPP4R3B, PRELID1, PRKACG, PRPS1, PRPS2, PSCA, PSMA2, PSMA3, PSMA4, PSMA6, PSMA7, PSMA8, PSMB1, PSMB10, PSMB2, PSMB3, PSMB4, PSMB5, PSMB8, PSMC2, PSMD10, PSMD11, PSMD13,
PSMD14, PSMD5, PSMD6, PSMD7, PSME4, PTGES, PTGFRN, PTPA, PTPRG, PXMP4, QRSL1, RAB11A, RAB11B, RAB14, RAB18, RAB1A, RAB22A, RAB31, RAB43, RAB5A, RAB5IF, RANBP10, RAP2C, RARG, RBBP8NL,
RBM47, RDH10, RFWD3, RIMS2, RIPOR1, RMND5A, RNF114, RPL22, RTL1, RTN4IP1, RTRAF, RUVBL2, SACK1D, SAPCD2, SBDS, SDC4, SDCBP2, SEC22B, SEC63, SELP, SEMA4B, SEMA5A, SEPTIN6, SEPTIN7, SF3B3,
SFT2D3, SFXN1, SH2D2A, SH2D3A, SHC4, SHMT1, SIAH2, SIK2, SLC11A2, SLC16A1, SLC25A31, SLC25A5, SLC25A6, SLC41A2, SLC41A3, SLC5A6, SMIM7, SMYD2, SORT1, SPECC1L, SPTBN4, SRPK1, ST3GAL1, STEAP4, STIM1,
STK24, STK25, STK26, STK3, STRIP1, STRN, STS, STXBP3, SULT1A1, SULT2B1, SURF4, SVIL, SYCE1, SYNC, TACSTD2, TALDO1, TANC1, TCF7, TCHH, TEAD3, TECR, TEX15, TFAP2C, TFG, TFR2,
TFRC, THEM6, TJP3, TKT, TLCD1, TMCO1, TMED5, TMEM165, TMEM167B, TMEM184C, TMEM230, TMEM40, TMEM87B, TMPRSS4, TNK1, TOM1L2, TOR1A, TPD52L1, TPMT, TRADD, TRAF3IP2, TRIM16, TRIM2, TRIM33, TRIM38,
TRIM67, TRIP10, TRIP4, TSC22D3, TSLIG3A, TSPAN15, TTF2, TWF1, TYW5, UBA3, UBASH3B, UBE4A, UBXN4, UEVLD, UGP2, UGT1A6, UPF1, USP10, USP28, USP5, VAPB, VGLL1, VMA21, VPS26A, VPS45,
VWA5A, WARS2, WASF3, WDR26, WDR44, WDR59, WFS1, WWOX, WWP1, WWP2, YIPF3, YIPF4, YTHDF1, YWHAB, YWHAE, ZFPM1, ZMYND19, ZNF526, ZNF888, ZNRF1
